Organism: Homo sapiens
Source: miEAA, NPInter mature

microRNAs (1):
- hsa-miR-670-5p

microRNA set: SAR1P1
